Organism: Homo sapiens
Source: GenCC gene-disease validity submissions

Genes (1):
- SLC26A5 (solute carrier family 26 member 5): moderate (autosomal recessive, Ambry Genetics); strong (autosomal recessive, Labcorp Genetics (formerly Invitae)) PMID:12239568 PMID:12719379; moderate (autosomal recessive, PanelApp Australia) PMID:10821263 PMID:11423665

Disease: autosomal recessive nonsyndromic hearing loss 61
Identifier: MONDO:0013471
